Organism: Homo sapiens
Source: Enrichr library BioPlex 2017
Set type: proteins that physically interact with the named protein or belong to its complex
Resource: http://bioplex.hms.harvard.edu/

Genes (10):
DYNC1I2, CCDC116, FGB, TULP3, ABCF2, KLHL40, SLC2A12, PAPSS1, HINT1, WDCP

Gene set: GNL1
